Compound: WAY-344737
Species: Homo sapiens
Database: Probes & Drugs

Targets (9):
- ALDH1A1 (aldehyde dehydrogenase 1 family member A1): biochemical pActivity 4.62
- ESR2 (estrogen receptor 2): biochemical pActivity 4.59
- FFP: biochemical pActivity 4.05
- KMT2A (lysine methyltransferase 2A): biochemical pActivity 4.58
- MAPT (microtubule associated protein tau): biochemical pActivity 4.75
- MEN1 (menin 1): biochemical pActivity 4.58
- MEX-5: biochemical pActivity 5.8
- POS-1: biochemical pActivity 5.28
- RORC (RAR related orphan receptor C): biochemical pActivity 4.45
